Organism: Mus musculus
Source: RegNetwork

Targets (1116):
Kel, Scrib, Rbm5, Serf2, Tlnrd1, Zswim9, Pak3, Atat1, Phaf1, Pcnx1, Slc25a37, Rfxank, Zeb2, Smap2, Ift80, Ntf5, Emb, Slc38a4, Fgf10, Map3k2, Dcx, Adra1a, Csgalnact1, Cngb3, Pik3cb,
Ccni, Brpf3, Lrtm1, Pten, Sh3bgrl2, Otud4, Ccser2, Auh, Traf3, Cntnap1, Phf13, Kif16b, St6galnac3, Pacsin1, Frmd6, Ipo11, Stk38l, Gna14, Col4a2, Cdx2, Ap3b1, Dstyk, Kcnj2, Lzts2, Slc19a2,
Lypd9, Rnf19a, Sort1, Erc2, Pcmtd2, Rtcb, Prim1, Rragb, Trim2, Nedd1, Shroom3, Pla2g3, Ephb4, Ssx2ip, Tbl1xr1, Parg, Pitpnc1, Bcl3, Stxbp1, Atxn3, Adpgk, Abca1, Chsy1, Myo19, Hspa13,
Frem2, Pigc, Epha7, Lin7a, Fnbp1l, Ikzf5, Abi1, M6pr, 9530091C08Rik, Cnnm1, Fbxo41, Rmnd5a, Ybx3, Fxr1, Zdbf2, Rybp, Mien1, Pik3c2a, Pip4k2c, Kcnmb2, Arf6, Gmeb2, Palmd, Zbtb34, Sh3pxd2b,
Dio2, Ccne2, Pter, Ascc2, D430041D05Rik, Ankrd13a, Ccdc6, Timm17a, Tns1, Gpkow, Adam22, Ddhd2, Zfp282, Scyl3, Tulp4, Smarcd2, Hipk1, Iffo2, Tmem109, Zfp263, Ajm1, Nhsl1, Smpd3, Cecr2, Fam43b,
Odz1, Zfp362, Tslp, Wdr6, Cul4b, Klf12, Trim33, Fgd4, B3galnt2, Cd28, Fgf18, Kctd2, Rasd2, Erg, Adam10, Tbpl1, Rgs8, Phf8, Atg4d, Tab3, Specc1l, Btg2, Dync1i1, Vcan, Pigu,
Myo1c, Angptl1, Dcc, Ranbp17, Atl2, Slc12a5, Atp11a, Hspb2, Tmem248, Zfp236, Cyp4f14, Mmp16, Srsf1, Tm9sf3, Gch1, Phf19, Ist1, Elavl1, Mtf2, Pgrmc2, Npy1r, Bahd1, Hycc2, Phf23, Atoh8,
Zfp319, Tent5d, Slc39a14, Lrrc1, Ank2, Utrn, Kif13a, Chd3, Bcl6, Phldb1, Afap1, Nfic, Bag4, Tafa5, Opcml, Mapkapk2, Itm2c, Eps8l3, Arid3b, Sgsm1, Rprd2, Ccdc88a, Hlcs, BC049635, Zbtb41,
Kctd12, Ret, Ppp2r5d, Mdga1, Mrfap1, Pcdh15, Bcl2l11, Anp32b, Slc6a2, Sall4, Actr1a, Dbndd2, Dnajc3, Hspa4l, Rfx6, Erc1, Creb3l2, Bcl11a, Tln1, Foxp2, Mgat5, Fam149b, Rhoh, Spag9, 2510039O18Rik,
Sptssa, Arhgef2, Rnf24, Ptgfrn, Mpp3, Col15a1, Esyt1, Hapln1, Akr1b1, Nox4, Adgra2, Prkg2, Kif1c, Lrrtm4, Sfxn2, Cpeb3, Macir, Nfia, Srsf5, Anxa3, Fbxl3, Hmg20a, Zfp618, Magi2, Tcf19,
Phtf1, Sptlc2, Cdk13, Fam117b, Nrf1, Mapkapk3, Rc3h1, Mtpn, Esrrb, Nipal2, Rhoq, Syt1, P4ha2, Zfp385a, Tlcd5, Snip1, Pxdn, Ahdc1, Dtd1, Mnat1, Mga, Rad51d, Washc3, Nap1l3, Vamp3,
Klhl18, Arfgef2, Fam117a, Immp2l, Elavl2, Dnd1, Paqr7, Vrtn, Gm4876, Rab34, Col6a4, Fam13c, Rassf3, Ctdsp2, Itga5, Cdk8, Ccng1, B230219D22Rik, Socs5, Aebp2, Asb7, Vamp1, Ralgapb, Ildr2, St8sia4,
Spaca1, Zfp365, Pcsk6, Fbxo28, Nfkb1, Rassf10, Klhl1, Snrk, Cep350, Gdnf, Esyt2, Rap1b, Hmgxb3, Timm23, Galnt3, Kcnh5, Rap2c, Ets1, Sh3glb1, Slc52a2, Adamts3, Nell1, Adcy5, C1ql3, Tubgcp4,
Cthrc1, Scn2b, Etl4, Ajuba, Cntn4, Pcdh10, Atg14, Prlr, Dhx40, Wipf1, Fam91a1, Melk, Atf1, Crebzf, Gpc6, Cul4a, Pigz, 1110004F10Rik, Atf2, Fbxl2, Son, Ubn1, Atp11c, Adamts5, Fnbp4,
Zbtb44, Insig1, Nfatc3, Tgfbi, Inhbb, Ap4e1, Entpd5, Unc13c, Col27a1, Prkca, Pigo, Ptbp2, Acvr1b, Icmt, Tmem200a, Srsf10, Elmo1, Hes1, Mical2, Ctnna1, Myocd, Slc39a9, Hmga2, Itgb1bp1, Itpkc,
Eif4e3, Baz2b, Tafa4, Yap1, Cntn3, Axl, Cbfa2t2, Ptprg, Anxa2, Cmah, Tmcc1, Rtn4rl1, Ldlrad3, Hapln4, Jakmip2, P2ry4, Grik3, Lin28b, Kdm2a, Rab3il1, Ptma, Spock1, Zkscan1, Zfp280d, Grhl1,
Vps13a, Tspan15, Slc31a2, Kif1b, Otud7b, Il10rb, Dyrk1b, Armcx2, Erbin, Narf, Cnih4, Lin28a, Prss59, Myh2, Enpep, Shisa2, Ly6g6d, Zfp354a, Faf2, Gsk3b, Jpt2, Fgf14, Frmd4a, Adamts6, Abl2,
Ap1s2, Chst14, Hormad1, Dock9, Dlx3, BC032203, Rnf130, Reep4, Lpp, Ankrd52, Fgf5, Harbi1, Ehmt1, Dennd1a, B4galnt1, Ldlrap1, Kcnk4, Zc2hc1a, Kcna1, Stk3, Sptssb, Ttn, Lurap1l, Plpp6, Stx1a,
Tbc1d22a, Unkl, Fbn1, Map2k7, Rcan2, Slc45a1, Shroom4, Cog3, Lmna, Tsc22d2, Sh2b1, Bcat2, Hltf, Tars3, St3gal2, Syt9, Yipf4, Eif4e, Map7, Dgkb, Pak2, Sez6, Trpm7, Slain2, Ypel2,
Pdk4, Ube3c, Ipo4, Tspan9, Itga6, Nacc1, Rbms3, Ppp6r3, Crim1, Zfp629, Mmp15, Slc6a6, Lin7c, Vangl1, Lsm14a, Ccdc43, Ube2z, Susd6, Git2, Dnajc8, Stard13, Pdcd6ip, Fndc3b, Dcun1d4, Gjd2,
Arhgef17, Kdm7a, Lyve1, Nhlh2, Gclc, Ulk2, Rbm27, Bzw2, Tomm20, Pmp22, Zpbp2, Rfx7, Slc18a2, Col16a1, Ppp4r3a, Ubxn7, Oxsr1, Aff1, Dram2, Tanc2, Pcgf6, Dnaja4, Dnajc14, Fli1, Cep295,
Asph, Syt4, Colec12, Sdc2, Itpripl2, Lrrn3, Pik3r3, Onecut2, Bclaf1, Gpatch8, Sec31a, Phldb2, Map1b, Nutf2, Slc39a1, Fgf12, Dip2b, Gnpnat1, Tnks, Prrt2, Ankrd40, Fbn2, Mettl28, Msx1, Ube4b,
Atp5pb, Wasf2, Evi5l, Arhgap24, Eif5, Fstl1, Dot1l, Plet1, BC055111, Ccdc50, Pitpnm2, P3h1, Ncmap, Ankrd63, Ak4, Elavl4, Ephb2, Lmbr1l, Nxf1, Cbln4, Ehd4, Tgoln2, Mrtfb, Srgap3, Ctla4,
Rcor1, Ndrg1, Phip, Fgb, Vstm2a, Pak6, Tardbp, Ikzf2, Zfp91, Stc1, Cmtm6, Mctp2, Hoxa11, Slc1a1, Map1a, Bicc1, Ddx3x, Greb1, Baiap2, Vamp7, Sos1, Scyl1, Mme, Kmt5a, Ube2h,
Ubfd1, Celf4, Rell1, Col18a1, Phf21a, 5031439G07Rik, Slc8a1, Nap1l1, Elmod2, 4930579G24Rik, Pdk1, Arfip2, Rars1, Nr5a2, Fbrs, Gosr1, Shc2, Treml2, Lzts3, Rbm24, Nxf3, Donson, Rph3al, Phf20l1, Foxp1,
Phactr1, Diaph1, Hsd3b3, Zbtb7c, Kcna4, Sbno1, Sun3, Map6, Plekha6, Itga1, Dixdc1, Cdc73, Gzf1, Entpd1, Cntfr, Hsph1, Amer1, Mup11, Zbtb14, Nedd4, Golph3, Sis, Glcci1, Siral2, Slc16a10,
Cbx6, Fbxo33, Sik3, Ptchd1, Zzz3, H4c8, Lrig2, Ptprk, Btbd10, Sgms1, Lrrfip1, Kansl3, Rab11fip2, Trip12, Alcam, Nyap2, Rgp1, Col12a1, Lamp1, Slc25a35, Nptx1, Slc5a3, Tlk1, Atosb, Slc33a1,
Zbtb4, Ubtf, Gopc, Plxna4, Prrx1, Fmr1, Col9a1, Pak4, Arpp21, Ubr5, Arcn1, Pi4k2a, Gcnt3, Mthfd1l, Tnc, Got1, Prtg, Igf2bp3, Cnnm2, Phtf2, Tor1aip1, Igfbp3, Lrch4, Sik1, Zbtb39,
Foxg1, Ppip5k2, Rps6ka4, Slc50a1, Rundc3b, Jade2, Cobl, Antxr1, Qki, Spart, Sin3a, Cnmd, Ambra1, Ano1, Ugt1a6a, Stmn1, Shisa6, Ereg, Mnt, Rnf128, Slc20a2, Ilrun, Lrrc10, Xpnpep3, Ubr1,
Dbnl, Rnf11, Bbx, Arfgef1, Asxl1, Larp1, Sp4, Chst4, Ctnnal1, Map3k3, Lhx9, Atp1b1, Slc44a5, Btbd7, Tgoln1, Shc1, Psd3, Myh9, Marchf6, Myrf, Fam199x, Ddx17, Fbxw2, Clock, Nid2,
Arl4c, Arhgap26, Runx1t1, Dr1, Pitpnm3, Tmem33, Ttyh2, Runx1, Agap1, Maf, Ark2n, Nr2e1, Rad54l2, Gabrb2, Marcks, Chmp2b, Lhfp, Dgkk, Rhbdd1, Zfp36, Gtf2e1, Msh3, Jagn1, Rbms1, Ccar2,
Galr2, Peak1, Luc7l2, Szrd1, Ube2q1, Rnf144a, Epas1, Slc25a36, Ran, Ntng1, Ccdc126, Fnip1, Snap23, Arid1b, Hnrnpa3, Serpinb7, Grsf1, Rnf150, Crebrf, Rasa2, Gad1, Wdtc1, Foxn2, Hunk, Atg13,
Tcf15, Tmem260, Prdm1, Mllt3, Myo1d, Zfhx3, Cxcr4, Pde7b, Lrp8, Dnmt3a, Shank2, Bin1, Fmnl2, Dipk2a, Sra1, Slc9a1, Zc3h12a, Mthfd2, Mbnl1, Pank3, Eml5, Togaram1, Tfrc, Hs3st3b1, Fam107b,
Ttbk2, Tmem87b, Pbrm1, Klhl42, Lrriq3, Onecut3, Ncoa3, Tenm4, Chd9, Pdgfrb, Hic2, Snx25, Agfg1, Mlxip, Fyco1, Slc16a2, Celf5, Dbt, Dusp6, Itm2b, Slc25a24, Nek4, Arid3c, Nfib, Vkorc1l1,
Pdgfc, Kcnh1, Zfp697, Gpbp1l1, Dact3, Shtn1, Foxp4, Kpnb1, Rbfox2, Tcf7, Tnrc6a, Bmal1, Myh1, Frem1, Mdga2, Zfhx4, Tsen54, Tent5c, Gfpt1, Dicer1, Adam11, Snx7, Osbpl11, Fcrl2, Carm1,
Rab5b, Plekha1, Abhd3, Serinc5, Ano6, Vcl, Zbtb7a, Smarce1, Tasor, Dse, Tsnax, Ralgds, Vwa7, Rgl1, Cnnm4, Lrig3, Bend3, Tgfbr1, Rnf6, Wnk1, Pnp, Adamts9, Mex3a, Gsn, Arpc1a,
H2bc6, Bora, Olr1, Notch2, Sertad2, Trib3, Slc2a2, Rspry1, Dync1li2, Capza1, Glb1l3, Garem1, Magt1, Nxpe3, Cdc14b, Amotl1, Six5, Rai14, Wsb1, Asic1, Tent5a, Sdc1, Cdh7, Vat1, Spag11b,
Nefh, Ifng, Efna1, Fryl, Hic1, Ap2m1, Hk2, Ccr7, Fnbp1, Mppe1, Dolpp1, Trim66, Ank, Prps2, Ano2, Ikzf4, Pcsk2, Mllt10, Fbxw17, Soat1, Rnf111, Ctbp2, Pdgfrl, Cpeb2, Smarca5,
Dusp29, Rab40b, Tgfbr2, Arx, Zdhhc20, Pwwp3b, Mypn, Cbx5, Slc27a4, Lmx1a, C77370, Pcdh18, Mup1, Snx16, Tesk2, Adgrl1, Igf2bp2, Npy2r, Pptc7, Slc7a8, Zfp367, Sirt1, Map3k1, 4930579F01Rik, Zfp395,
Lgalsl, Tnrc6b, Mtmr2, Pou2f3, Pcnp, BC017158, Kcnj3, Gigyf1, Cc2d1b, Cnot6l, Mbtps1, Atp8a1, Clvs1, Mier3, Pcdh7, Elovl4, Igbp1, Zdhhc5, Rnf169, Asxl2, Klb, Apba1, Dtna, Csnk1g2, Cnot7,
Cacna1e, Isl1, Plscr3, Mup2, Maea, Srsf6, Klhdc10, Edem3, Tbc1d4, Hmgxb4, Arid1a, Prss40, Stam, Elf1, Cdkl2, Thap2, Smoc2, Agps, Miga2, Ncor2, Taf4b, Pygo2, Tspan7, Kif21a, Tbx18,
Atp8b2, Crybg3, Sorbs3, Cxcl11, Slc35b3, Ktn1, Celf6, Marchf1, Acot7, Kirrel2, Tcf21, Kctd10, Syap1, Htr1a, Camsap2, Relch, Rhobtb1, Arap3, Csnk1a1, Ppp1r12a, Flrt3, Cnot1, Cep57l1, Chrd, Pias3,
Maml2, Zfp248, Pip4k2b, Fry, Vwa8, Ppip5k1, Rnf38, Calb2, Ptbp1, Polr3g, Zdhhc7, Aak1, Card19, Ccn4, Lifr, Slc10a3, Unc5c, Prune1, Magohb, Camk2n1, Dedd, Xpr1, Gpsm3, Sema6d, Fnip2,
Dnajb1, Gskip, Ncoa2, Ca7, Ankrd12, Camta1, Tmed8, Tmem178, Egln3, Lrrc69, Gpnmb, Ldb2, Furin, Atf7, Amotl2, Foxa2, Txndc5, Rap2a, Cdc25a, Sp8, Fyttd1, Shroom2, 2010106E10Rik, Stt3b, Insyn2b,
Gpt2, Vav3, Tnfrsf21, Plbd2, Brd4, Psen1, Map2k3, Mcmbp, Clmn, Kcnk3, Prdm6, Tdh, Foxo1, Pld1, Kitl, Dyrk1a

Regulator: mmu-miR-9-5p
